GO term: protein quality control for misfolded or incompletely synthesized proteins
Species: Rattus norvegicus
Database: Gene Ontology annotations
Description: The chemical reactions and pathways resulting in the breakdown of misfolded or attenuated proteins.
Identifier: GO:0006515
Synonyms: degradation of misfolded or incompletely synthesized proteins; misfolded or incompletely synthesized protein breakdown; misfolded or incompletely synthesized protein catabolic process; misfolded or incompletely synthesized protein catabolism; misfolded or incompletely synthesized protein degradation; protein quality control (PQC)
Parent terms: is a protein catabolic process
Child terms with annotated genes: nuclear protein quality control by the ubiquitin-proteasome system (4); cytoplasm protein quality control (4); mitochondrial protein quality control (5)
Aspect: biological process
Evidence codes: IBA biological aspect of ancestor; IEA electronic annotation; ISO sequence orthology; ISS sequence or structural similarity

Genes annotated directly (11):
- Ankzf1 (ankyrin repeat and zinc finger peptidyl tRNA hydrolase 1): involved in, ISS; ISO
- Atxn3 (ataxin 3): involved in, ISS; IBA; ISO
- Clpp (caseinolytic mitochondrial matrix peptidase proteolytic subunit): involved in, IBA
- Lonp1 (lon peptidase 1, mitochondrial): involved in, IEA; IBA
- Lonp2 (lon peptidase 2, peroxisomal): involved in, IEA
- Lonrf2 (LON peptidase N-terminal domain and ring finger 2): acts upstream of or within, ISO | involved in, IBA
- Oma1 (OMA1 zinc metallopeptidase): involved in, ISS; IBA; ISO
- Stub1 (STIP1 homology and U-box containing protein 1): involved in, IEA; ISO
- Ube2w (ubiquitin-conjugating enzyme E2W): involved in, ISS; ISO
- Yme1l1 (YME1-like 1 ATPase): involved in, ISS; IBA; ISO
- Zyg11b (zyg-11 family member B, cell cycle regulator): involved in, IEA; ISO

Genes annotated directly: involved in, ISO (7):
- Irgq (immunity-related GTPase Q)
- Fbxl17 (F-box and leucine-rich repeat protein 17)
- Hdac6 (histone deacetylase 6)
- Ubr4 (ubiquitin protein ligase E3 component n-recognin 4)
- Zswim8 (zinc finger, SWIM-type containing 8)
- Zer1 (zyg-11 related, cell cycle regulator)
- Saysd1 (SAYSVFN motif domain containing 1)

Further genes annotated to more specific terms (11):
Afg1l, Afg3l2, Akirin2, Cul3, Klhl15, Oxa1l, Proca1, Rnf126, Tmem126a, Ubr5, Vcp
